GO term: diterpenoid metabolic process
Species: Mus musculus
Database: Gene Ontology annotations
Description: The chemical reactions and pathways involving diterpenoid compounds, terpenoids with four isoprene units.
Identifier: GO:0016101
Synonyms: diterpenoid metabolism
Parent terms: is a terpenoid metabolic process
Child terms with annotated genes: retinoid metabolic process (99); diterpenoid biosynthetic process (14); diterpenoid catabolic process (4); phytol metabolic process (2)
Aspect: biological process
Evidence codes: IEA electronic annotation; IGI genetic interaction

Genes annotated directly (3):
- Fabp1 (fatty acid binding protein 1, liver): acts upstream of or within, IGI with Scp2 (occurs in liver; has input phytol) PMID:28411199
- Crh (corticotropin releasing hormone): involved in, IEA
- Scp2 (sterol carrier protein 2, liver): acts upstream of or within, IGI with Fabp1 (occurs in liver; has input phytol) PMID:28411199

Further genes annotated to more specific terms (100):
Rdh11, Ces1c, Rdh16, Ces2h, Cyp3a41a, Cyp2c55, Rdh9, Bco2, Aldh1a1, Clps, Dhrs4, Aldh1a3, Cyp26b1, Adh7, Sdr9c7, Gusb, Rbp1, Dgat1, Cyp2c69, Adh1, Abca4, Ces1f, Rdh8, Cyp2c40, Rdh1,
Cyp2c54, Rdh12, Rdh7, Cyp1b1, Akr1b1, Cyp1a1, Rpe65, Dhrs2, Aldh1a7, Adh4, Rdh19, Ces2c, Dhrs7, Cyp2s1, Lpl, Plb1, Rbp4, Cyp2w1, Cyp3a11, Lipa, Cel, Cyp26a1, Aldh1a2, Lcn5, Akr1b10,
Dhrs3, Cyp2c68, Ces1d, Pecr, Cyp2c66, Cyp26c1, Lrat, Ces2g, Ttr, Cyp1a2, Pnlip, Akr1b8, Aldh8a1, Rdh16f2, Ces2e, Awat2, Ces1a, Rdh13, Rdh5, Aldh3a2, Aox1, Ces1b, Adh5, Pnpla2, Ces1g,
Rarres2, Cyp3a16, Rgr, Hsd17b6, Dhrs9, Dhrs7l, Cyp2c65, Ldlr, Lipe, Adh6b, Ces1e, Ces2a, Cyp3a44, Cyp2c67, Sdr16c5, Crabp2, Bco1, Rdh14, Rbp2, Adh6a, Rdh10, Retsat, Akr1b7, Ces1h, Dgat2
